Organism: Homo sapiens
Source: miEAA, NPInter mature

microRNAs (1):
- hsa-miR-106a-3p

microRNA set: RP11-727A23.10
